NONHSAG009074
Homo sapiens, miEAA, NPInter mature

microRNAs (5):
hsa-miR-200b-5p, hsa-miR-200c-3p, hsa-miR-33a-3p, hsa-miR-33b-3p, hsa-miR-429
